# CAL78

Organism: Homo sapiens
Source: Harmonizome dataset CCLE Cell Line Gene Expression Profiles
Set type: cell line
Association: gene-cell line associations by differential expression of gene across cell lines
Measurement: gene expression by microarray

High expression (209):
MOB2, TOR1B, SLC10A3, FLNA, SLC67A1-AS, FAM50A, JAZF1, PIEZO2, MECP2, PLXNA3, UBL4A, ASAP3, PTPN21, NUP42, CCNQ, GOLT1B, HYCC1, FRG1, NAA10, GPR107, GABRQ, MOK, SURF4, TXLNA, NAPG,
ETFBKMT, TTLL5, GALNT15, GDI1, ZNF275, RNF181, TBX15, HNRNPA2B1, ATP6AP1, TOLLIP, GLIS1, ANKMY2, KLHL7, LOC541472, EMD, FIBIN, STGC3, BCAP31, ASB6, RYR1, COPB1, PSMA1, GTF2H1, CSGALNACT1, ELMOD3,
NEGR1, HAS1, TOR1A, TMEM50A, NOTCH2, TSG101, ZFYVE28, JOSD1, SPATA7, NSDHL, CALM1, TMEM182, BET1L, IDH3G, SERTAD2, MTFR1L, FTSJ1, MED8, FAM3A, ADAMTS5, CLOCK, RBFOX2, EYA2, ZRANB1, ZNF2,
KLF17, PEF1, GGCX, ZFP91, EMC1, COL12A1, RRAGC, MIR23AHG, ATXN3, DMAP1, C11orf58, ABCC9, NR1D1, VPS8, LINC00619, NAP1L4, SLAIN2, IL6, GABRE, ATOH8, PIK3C2A, VMA21, CDC42, RELT, C5orf46,
TMEM200B, IPO8, FAM225A, TCF19, CETN2, RAB23, AP2M1, SPECC1L, SORBS2, C22orf23, FAM24B, TMEM59, LOC100506895, PIP4P1, MAP7D1, IRAK1, ANGPTL2, RPA2, TMEM234, IFT43, RB1CC1, HOXA11, TEX261, SH3GLB1, C10orf88,
EIF2B3, TAFAZZIN, NAGK, PER3, STEAP1B, DHDDS, ZNF490, DEMA1, LOC100506731, MYH9, DENND5A, PSMB2, ERG28, MPPE1, PTGFR, MACO1, LOC100507516, AP2A2, DNAH11, RIC8A, GABRA3, NUP98, HOXC10, ZCCHC17, CHMP2B,
PSMD2, TBC1D19, WDR83OS, TMSB10, APC, ADGRE5, NIPAL3, STAC, KLHL21, TRIM68, FRMPD4, MRPL17, YJU2B, ZMAT4, SYPL2, TMEM167B, COL6A3, TTLL7, LOC100126784, BTN2A1, TMEM127, SPTLC3, ABL1, CTTNBP2NL, MALSU1,
IPO13, ATP6AP2, ITGA11, ARHGEF17, TFE3, PAAF1, CMPK1, FOSL2, ACTN4, PCDHB11, RAB11FIP5, B4GALT2, SPINK6, RNF150, CENPE, IMMT, PRR16, HAUS7, UEVLD, CYP4V2, ADPRS, BEND6, KPNA6, DCAF10, BSDC1,
SLC35D1, FGF7, DSEL, SELENOS, LOC100506827, ARHGEF19, UGT2B4, USB1, PITHD1

Low expression (313):
RBL2, SMARCAL1, CHD9, KPNA3, AKTIP, ITM2B, RCBTB1, DLEU1, FNDC3A, CDADC1, IGLL1, SIX6, NHEG1, TRIM13, WNK4, SPRYD7, NACA2, C12orf76, SAXO4, ZNF692, ITGAM, GLIPR1L1, ISCA2, SIAH1, SETDB2,
KCNH6, CSNK1A1P1, KCNRG, FCRL2, GRM5, METTL21C, RCL1, LOC286059, LOC100131655, NACA4P, ESPN, DUOXA2, COQ5, LINGO1, TTC29, GAL3ST1, ZNF672, SMIM5, DNPH1, DCANP1, MTNR1A, SLC71A1, ADGRV1, IL17C, GPR22,
NDUFS1, OLIG2, FAM209A, SH3BP5L, HPD, HNRNPU, LONP2, FBRSL1, IL5RA, SART3, PRKN, COG2, MUSK, NAA25, LCP2, MPIG6B, LOC286190, PLPP6, ATP1B2, RASIP1, MAPKAPK5, HS3ST4, TSFM, C2CD4C, ACSM1,
RBM25, COP1, TOP1, SCNN1G, ZNF101, DLG4, LOC284379, BRAP, AGPAT5, ELAVL3, SLC6A19, RB1, SNRNP35, KNOP1, IARS2, LOC729296, POLR3E, MROH9, CXXC4, TRMT5, LY6D, ANAPC5, PHKB, CAB39L, IFT88,
SAA3P, TRIAP1, ACTN2, CLEC4C, LRRC55, NEMF, SECISBP2, NKAIN3, C5AR2, SYNGR4, AEBP1, TIMM9, SYCE3, DHX37, EIF2B1, LINC00543, NPFFR1, IGFBP5, EARS2, DIS3L2, ACAD10, SHANK1, FGF11, EPO, LY9,
RBM26, SLC25A41, BRD7, IRX1, IVL, CT62, THRSP, LINC01558, KRTAP3-1, ERMP1, CXCR6, LOC285692, HECTD1, ANKRD30A, TRAV8-1, RHO, CDK10, TRAV34, KIRREL2, EMID1, NYX, TMEM196, UQCRC2, SUCLA2, ADAM30,
GPR19, RNPC3, EDN2, NDUFAB1, LDLR, DENND4C, GPR17, SBNO1, MPEG1, LYL1, PRAG1, SRRM2, FBXO24, AP3D1, GDF3, NIPSNAP2, CLDN5, QRFPR, KCNQ4, SEZ6, H4C7, HPR, HAUS6, TPD52L3, NUDT15,
ZBP1, SPTSSA, PRRG2, FBXO40, DTD2, C16orf46, BCLAF1, ZNF124, TLCD3B, CD1A, UBE3B, FOXH1, MCPH1, VIL1, SCARB1, NR0B1, TP53TG5, UBE2DNL, OR11A1, BIRC7, NECTIN1, RBBP6, LGALS2, DYNLRB2, PWP1,
ECSIT, PTRHD1, CCDC191, SLC30A2, FKBP5, ELOA2, GYPE, CFAP65, APRT, RBBP8NL, ELSPBP1, RBPJL, PHF11, ERH, SLC29A4, NGDN, NPY6RP, DNAJB8-AS1, MLKL, NR2E3, CTRC, GOLGA6L2, SYP, CPNE7, RAB3GAP2,
MYH11, NACA, TMEM207, TGM1, ADCY2, GARIN3, DMAC2L, CDC50B, TDRD9, SNTG1, PNISR, CELA2B, PHOSPHO1, TNFSF11, BAZ2A, LRPPRC, FTO, CHD7, MAPT, GRIK5, ADSS2, USP7, KMT5C, CECR2, CD300LD-AS1,
C12orf43, SIAH3, RSRC2, ZNF687, PTGES3, RALGAPA1, PLGRKT, MFHAS1, SRSF9, SDK2, C9, PSMA3-AS1, ZNF581, C2orf72, SFRP5, EPRS1, PAPOLA, ITGA2B, SRRM4, KTN1, METTL9, UPK3B, TMEM186, DIABLO, TLX3,
MAP2K7, DOC2A, ZNF276, FAM30A, TMEM74B, CKM, LOC100507250, ADGRF2P, SRGAP3, C1QB, JAK3, LOC100652911, NTN1, DLL4, RRN3P3, LYRM1, CLVS1, MRPL45, CD6, LOC100132735, WDR89, CYMP, KLK9, BBC3, NT5C,
PDZRN4, MAD2L1BP, HMBOX1, TM7SF3, NGFR, TNRC18, MAPKAPK5-AS1, ANKRD11, RPL13, ACAP1, KLF15, SLC13A2, SCG3
